Dentate granule cell, Brain
Mus musculus, CellMarker 2.0

Papers: The accessible chromatin landscape of the murine hippocampus at single-cell resolution. Genome research 2019 (PMID 30936163)
Tissue: Brain
Condition: normal

Marker genes (1):
- Prox1 (prospero homeobox 1): experiment (PMID 30936163)
